SLC16A10 (Homo sapiens): relations recorded in curated interaction databases

SLC16A10 interacts with ACTA1 (BioGRID) [PMID 33961781]; ARMC6 (IntAct/BioGRID) [PMID 28514442, 33961781]; CNDP1 (IntAct/BioGRID) [PMID 28514442]; CRELD1 (BioGRID) [PMID 33961781]; DHRS9 (IntAct/BioGRID) [PMID 28514442, 33961781]; EDEM2 (IntAct/BioGRID) [PMID 28514442, 33961781]; EGLN3 (BioGRID) [PMID 26972000]; ERAP1 (IntAct/BioGRID) [PMID 28514442]; FUNDC2 (IntAct/BioGRID) [PMID 32296183]; GYG2 (IntAct/BioGRID) [PMID 28514442, 33961781]; INSIG2 (IntAct/BioGRID) [PMID 32296183]; KEL (BioGRID) [PMID 33961781]; KLK1 (BioGRID) [PMID 33961781]; KLK8 (IntAct/BioGRID) [PMID 28514442]; LAMP1 (BioGRID) [PMID 34079125]; LAS1L (BioGRID) [PMID 35271311]; LRRC32 (IntAct/BioGRID) [PMID 28514442, 33961781]; LRRC55 (BioGRID) [PMID 33961781]; LYZL6 (BioGRID) [PMID 33961781]; MGARP (BioGRID) [PMID 33961781]; PLEKHA4 (BioGRID) [PMID 31091453]; RACGAP1 (HPRD) [PMID 11278976]; SLC22A9 (IntAct/BioGRID) [PMID 28514442, 33961781]; SLC3A2 (BioGRID) [PMID 33961781]; SS18L2 (BioGRID) [PMID 33961781].
SLC16A10 interacts with TMEM14B (IntAct/BioGRID) [PMID 32296183]; TMPRSS11B (IntAct/BioGRID) [PMID 28514442, 33961781]; TOR1AIP2 (IntAct/BioGRID) [PMID 28514442, 33961781]; UPK1A (IntAct/BioGRID) [PMID 28514442]; UPK2 (BioGRID) [PMID 33961781].